Organism: Homo sapiens
Source: Enrichr library HuBMAP ASCTplusB augmented 2022
Set type: marker genes of a cell type
Resource: https://hubmapconsortium.github.io/ccf-asct-reporter/

Genes (103):
- ACSL6 (acyl-CoA synthetase long chain family member 6)
- ADAMTS8 (ADAM metallopeptidase with thrombospondin type 1 motif 8)
- ADGRA3 (adhesion G protein-coupled receptor A3)
- AIFM3 (AIF family member 3)
- AK5 (adenylate kinase 5)
- AMOTL1 (angiomotin like 1)
- ANO3 (anoctamin 3)
- AQR (aquarius intron-binding spliceosomal factor)
- ARFGEF1 (ARF guanine nucleotide exchange factor 1)
- ARHGAP42 (Rho GTPase activating protein 42)
- ASIC2 (acid sensing ion channel subunit 2)
- C4orf50 (chromosome 4 open reading frame 50)
- CABP1 (calcium binding protein 1)
- CACNG3 (calcium voltage-gated channel auxiliary subunit gamma 3)
- CAMK2A (calcium/calmodulin dependent protein kinase II alpha)
- CBLN4 (cerebellin 4 precursor)
- CCK (cholecystokinin)
- CEP192 (centrosomal protein 192)
- CHRM1 (cholinergic receptor muscarinic 1)
- CPD (carboxypeptidase D)
- CPNE6 (copine 6)
- CREG2 (cellular repressor of E1A stimulated genes 2)
- CRYM (crystallin mu)
- DLG2 (discs large MAGUK scaffold protein 2)
- DRD1 (dopamine receptor D1)
- ENAH (ENAH actin regulator)
- ERICH3 (glutamate rich 3)
- ETNPPL (ethanolamine-phosphate phospho-lyase)
- FAM163B (family with sequence similarity 163 member B)
- FAT1 (FAT atypical cadherin 1)
- FERMT2 (FERM domain containing kindlin 2)
- GABRA1 (gamma-aminobutyric acid type A receptor subunit alpha1)
- GABRA4 (gamma-aminobutyric acid type A receptor subunit alpha4)
- GABRG1 (gamma-aminobutyric acid type A receptor subunit gamma1)
- GAD2 (glutamate decarboxylase 2)
- GJB6 (gap junction protein beta 6)
- GRM5 (glutamate metabotropic receptor 5)
- HCN1 (hyperpolarization activated cyclic nucleotide gated potassium channel 1)
- HIVEP1 (HIVEP zinc finger 1)
- HLF (HLF transcription factor, PAR bZIP family member)
- HPCA (hippocalcin)
- HPCAL4 (hippocalcin like 4)
- HS6ST3 (heparan sulfate 6-O-sulfotransferase 3)
- HTR2A (5-hydroxytryptamine receptor 2A)
- HTR5A (5-hydroxytryptamine receptor 5A)
- INTS2 (integrator complex subunit 2)
- JAKMIP1 (janus kinase and microtubule interacting protein 1)
- KCTD3 (potassium channel tetramerization domain containing 3)
- KRT222 (keratin 222)
- LGI1 (leucine rich glioma inactivated 1)
- LL0XNC01-16G2.1
- LRBA (LPS responsive beige-like anchor protein)
- LRP6 (LDL receptor related protein 6)
- LRTM2 (leucine rich repeat transmembrane protein 2)
- MED13 (mediator complex subunit 13)
- MPPED1 (metallophosphoesterase domain containing 1)
- MYBPC1 (myosin binding protein C1)
- MYO5B (myosin VB)
- NAPB (NSF attachment protein beta)
- NBAS (NBAS subunit of NRZ tethering complex)
- NTSR2 (neurotensin receptor 2)
- PACSIN1 (protein kinase C and casein kinase substrate in neurons 1)
- PARD3 (par-3 family cell polarity regulator)
- PCP4L1 (Purkinje cell protein 4 like 1)
- PHF24 (PHD finger protein 24)
- PHKB (phosphorylase kinase regulatory subunit beta)
- POSTN (periostin)
- PPP2R2C (protein phosphatase 2 regulatory subunit Bgamma)
- PTPN21 (protein tyrosine phosphatase non-receptor type 21)
- RAPGEF4 (Rap guanine nucleotide exchange factor 4)
- RHOBTB3 (Rho related BTB domain containing 3)
- RUNDC3A (RUN domain containing 3A)
- RYK (receptor like tyrosine kinase)
- SCN2B (sodium voltage-gated channel beta subunit 2)
- SERTM1 (serine rich and transmembrane domain containing 1)
- SLC1A2 (solute carrier family 1 member 2)
- SLC39A12 (solute carrier family 39 member 12)
- SLC60A1 (solute carrier family 60 member 1)
- SLC7A10 (solute carrier family 7 member 10)
- SOS2 (SOS Ras/Rho guanine nucleotide exchange factor 2)
- SOWAHA (sosondowah ankyrin repeat domain family member A)
- SPG11 (SPG11 vesicle trafficking associated, spatacsin)
- SUCO (SUN domain containing ossification factor)
- SV2B (synaptic vesicle glycoprotein 2B)
- SVOP (SV2 related protein)
- SYN2 (synapsin II)
- SYNPR (synaptoporin)
- TAFA1 (TAFA chemokine like family member 1)
- TASOR (transcription activation suppressor)
- TCEAL6 (transcription elongation factor A like 6)
- TEAD1 (TEA domain transcription factor 1)
- TJP1 (tight junction protein 1)
- TLK2 (tousled like kinase 2)
- TMEM130 (transmembrane protein 130)
- TMEM135 (transmembrane protein 135)
- TP53BP2 (tumor protein p53 binding protein 2)
- VIP (vasoactive intestinal peptide)
- VSNL1 (visinin like 1)
- VSTM2B (V-set and transmembrane domain containing 2B)
- WIF1 (Wnt inhibitory factor 1)
- XPO4 (exportin 4)
- YES1 (YES proto-oncogene 1, Src family tyrosine kinase)
- ZZZ3 (zinc finger ZZ-type containing 3)

Set: Inh L2-5 PVALB RPH3AL - Brain
